# neuronal intestinal dysplasia type A

Organism: Homo sapiens
Source: Alliance of Genome Resources disease annotations
Evidence codes: IAGP association of genotype and phenotype

An intestinal pseudo-obstruction that is characterized by congenital hypoplasia or aplasia of the sympathetic innervation of the intestine.

Associated genes (1):
- ERBB3 (erb-b2 receptor tyrosine kinase 3): implicated, IAGP

Identifier: DOID:0080679
Synonyms: NID A
Parent terms: is a intestinal pseudo-obstruction; is a Familial Visceral Neuropathy
